Organism: Bos taurus
Source: Gene Ontology annotations
Aspect: molecular function
Evidence codes: IBA biological aspect of ancestor; IEA electronic annotation

Genes annotated directly (3):
- CYP11B1 (cytochrome P450, subfamily XI B, polypeptide 1): enables, IBA; IEA
- F1MU47: enables, IBA
- LOC787628 (cytochrome P450 11B1, mitochondrial): enables, IBA

GO term: corticosterone 18-monooxygenase activity
Catalysis of the reaction: corticosterone + reduced adrenal ferredoxin + O2 = 18-hydroxycorticosterone + oxidized adrenal ferredoxin + H2O.
Identifier: GO:0047783
Synonyms: corticosterone 18-hydroxylase activity
Parent terms: is a oxidoreductase activity, acting on paired donors, with incorporation or reduction of molecular oxygen, reduced iron-sulfur protein as one donor, and incorporation of one atom of oxygen
